# G0 and Early G1

Organism: Homo sapiens
Source: Harmonizome dataset Reactome Pathways 2024
Set type: pathway
Association: protein-pathway associations from curated pathways
Measurement: association by literature curation

Genes (27):
CCNA1, CCNA2, CCNE1, CCNE2, CDC25A, CDC6, CDK1, CDK2, DYRK1A, E2F1, E2F4, E2F5, HDAC1, LIN37, LIN52, LIN54, LIN9, MAX, MYBL2, MYC, PCNA, RBBP4, RBL1, RBL2, TFDP1,
TFDP2, TOP2A

Link: https://reactome.org/PathwayBrowser/#/R-HSA-1538133
